Relations of Homo sapiens UBE2V2 in MSigDB transcription factor motif sets, through Pathway Commons

UBE2V2 has its expression controlled by ELK1; GABPA; GABPB2.